Syncopal Episode
Homo sapiens, DisGeNET, all sources

UMLS: C0751534
Class: Sign or Symptom

Score below 0.1, mostly text-mined (7):
- SCN5A (sodium voltage-gated channel alpha subunit 5)
- CALCR (calcitonin receptor)
- CALR (calreticulin)
- CASQ2 (calsequestrin 2)
- KCNQ1 (potassium voltage-gated channel subfamily Q member 1)
- RYR2 (ryanodine receptor 2)
- SLC6A8 (solute carrier family 6 member 8)
